GO term: biomineral tissue development
Species: Homo sapiens
Database: Gene Ontology annotations
Description: Formation of hard tissues that consist mainly of inorganic compounds, and also contain a small amounts of organic matrices that are believed to play important roles in their formation.
Identifier: GO:0031214
Parent terms: is a tissue development; part of animal organ development
Child terms with annotated genes: bone mineralization (32); tooth mineralization (13); otolith mineralization (4)
Aspect: biological process
Evidence codes: IBA biological aspect of ancestor; IDA direct assay; IEA electronic annotation; IMP mutant phenotype; ISS sequence or structural similarity; TAS traceable author statement

Genes annotated directly (7):
- AMELX (amelogenin X-linked): involved in, TAS PMID:2509010
- CEMP1 (cementum protein 1): involved in, IDA PMID:17509525; IDA PMID:19393626
- DDR2 (discoidin domain receptor tyrosine kinase 2): involved in, ISS; IEA
- FAM20A (FAM20A golgi associated secretory pathway pseudokinase): involved in, IMP PMID:25789606
- FAM20C (FAM20C golgi associated secretory pathway kinase): involved in, IMP PMID:22582013; IMP PMID:25789606
- MEPE (matrix extracellular phosphoglycoprotein): involved in, IEA; IBA
- NT5E (5'-nucleotidase ecto): involved in, IDA PMID:25644539

Further genes annotated to more specific terms (44):
ALOX15, ALPL, AMELY, ANKH, ASPN, ATF4, ATG4B, BGLAP, BMP2, CCDC154, CER1, CLEC3B, COL1A1, CYP27B1, EIF2AK3, ENPP1, FBXL15, FGFR2, FGFR3, HACD1, IBSP, IFITM5, IGF1, LEP, LGR4,
MINPP1, MMP13, OC90, OTOL1, OTOP1, PHOSPHO1, PRICKLE1, PTH, PTHLH, SBDS, SLC24A3, SLC24A4, SPP1, STIM1, TBX1, TSPEAR, TUFT1, WLS, ZBTB40
